Organism: Homo sapiens
Source: Probes & Drugs

Targets (7):
- CYP3A4 (cytochrome P450 family 3 subfamily A member 4): biochemical pActivity 5.0
- MAPT (microtubule associated protein tau): biochemical pActivity 4.4
- CASP3 (caspase 3): inhibitor; biochemical pActivity 6.61
- HSD17B10 (hydroxysteroid 17-beta dehydrogenase 10): biochemical pActivity 4.65
- RECQL (RecQ like helicase): biochemical pActivity 5.15
- KMT2A (lysine methyltransferase 2A): biochemical pActivity 5.75
- MEN1 (menin 1): biochemical pActivity 5.75

Compound: AZ 10417808
